Organism: Sus scrofa
Source: Gene Ontology annotations
Aspect: biological process
Evidence codes: IBA biological aspect of ancestor; IDA direct assay; IEA electronic annotation; ISS sequence or structural similarity

Genes annotated directly (5):
- A0A5G2QQF7: involved in, IBA
- ATP1B1 (ATPase Na+/K+ transporting subunit beta 1): involved in, IDA (occurs in kidney outer medulla cell; occurs in renal medulla) PMID:18075585; IDA PMID:19542013; IEA
- ATP1B2 (ATPase Na+/K+ transporting subunit beta 2): involved in, IEA
- FXYD1 (FXYD domain containing ion transport regulator 1): involved in, ISS; IBA
- FXYD3 (FXYD domain containing ion transport regulator 3): involved in, IBA

GO term: positive regulation of sodium ion export across plasma membrane
Any process that activates or increases the frequency, rate or extent of sodium ion export across the plasma membrane.
Identifier: GO:1903278
Synonyms: positive regulation of sodium ion export from cell; up regulation of sodium ion export from cell; up-regulation of sodium ion export from cell; upregulation of sodium ion export from cell
Parent terms: is a positive regulation of sodium ion transmembrane transport; is a regulation of sodium ion export across plasma membrane
Regulates: positively regulates sodium ion export across plasma membrane
